# PHOX2B (paired like homeobox 2B)

Organism: Homo sapiens
Source: ChEA3 tissue library, lymphatic
Content: genes co-expressed with the factor in samples of this tissue

Co-expressed genes (300):
FAM47C, RP11-435I3.1, IFIT1B, CRYGA, CLUHP6, RPS27AP14, MAGEB18, TRAV9-1, RP11-203I16.7, SUMO2P13, APOOP4, RP1-85D24.4, RP11-376N17.4, RP11-642E20.3, HMGB1P36, E2F4P1, RP11-428I12.1, NUS1P3, MROH4P, AC090018.1, TRBV26OR9-2, GLULP6, RP11-56P9.6, RP11-12A20.8, GSX1,
GS1-124K5.9, CTD-2267D19.4, LCE5A, MARK3P3, MPC1L, RP11-361M10.4, RP4-761I2.5, ACTR3BP3, OR2L2, OLIG2, RP11-467I20.5, KBTBD13, SLC4A1APP2, RPL7AP12, P2RY4, RP11-510I6.2, TPM3P3, RP11-1082L8.1, RP11-48B3.2, TOMM20P4, CYCSP4, RP6-99M1.1, MIPEPP2, RP4-724P12.1, RP11-266E8.2,
RP3-467N11.2, PRR35, ALG1L14P, ELOCP22, RPS4XP10, RPL36AP35, RPL5P7, RP11-374M1.10, LRRC3C, RP11-528A10.1, KRT35, SDAD1P4, CD24P4, RP4-682E18.1, KCNK16, AC243790.1, PPP1R14BP2, RP11-1G11.2, AC007016.3, PRKAR1AP1, RP11-184I16.3, CA5AP1, RP11-618I10.3, RP11-734E19.1, MTND2P32,
RPS6P16, U82695.5, RPL35AP21, TRBV6-9, RP11-236P24.1, AP000357.4, RP11-60C6.8, CTC-505O3.1, RPL37P25, LRRC52, RPS5P7, AL672296.1, CTD-2320J21.1, AC099535.4, HTR4, RP11-115A15.2, RP11-333A23.1, UPF3AP1, RP11-91J3.1, SEPHS1P1, RP11-346J10.3, RP11-252I14.1, MAGEE2, COL20A1, VWA5B2,
RP11-555K12.1, VN1R104P, CTC-398G3.1, CTC-428G20.1, UCMA, CTD-2583A14.1, IGBP1P4, OR7E148P, IGHVII-22-1, AC105399.2, HEMGN, APOOP5, PAX7, REG3G, CCKAR, RP6-149D17.1, GCG, REXO1L2P, RBPJL, CTRC, PTF1A, C1DP5, HBZ, PNLIPRP2, CELA3A,
CPA2, HBG1, PRSS1, SYCN, CLPS, INS, CPA1, AQP12B, CEL, TMCC2, AC104389.1, GP2, CTRB1, CTRB2, CHGA, HBG2, CRYBA2, NKX6-1, RP11-578F21.2, ZNF648, EPB42, HBE1, ANK1, RP11-25H11.1, ALAS2,
AQP12A, RPL23AP91, HBA2, SERPINI2, PLA2G1B, CPB1, DLK1, CTA-313A17.2, HBM, RPL29P22, CALM1P2, RP11-671M22.4, RP11-311B14.1, HBA1, GYPA, SPTA1, DNAJB1P1, PNLIPRP1, TRIM10, SHISA7, SPTB, RPL7P35, SFRP5, PRSS3P5, GATA1,
RP11-251G23.2, PGAM4P1, AHSP, RP11-289K10.1, HBBP1, PDE4DIPP1, TMEM72, AC108059.4, CRABP1, RP11-206F17.2, RPS27P20, MADCAM1, DPEP1, BCAS2P1, EIF2S2P3, HMBS, GYPB, RPL5P25, RP11-301A5.2, AC080002.1, SLC4A1, FKBP6, CST5, RP3-348I23.3, ASTN1,
CTB-70D19.1, SST, ME2P1, RPS20P32, AC007560.1, LY6G6D, MTCO3P40, PLPPR5, KRT8P21, UBE3AP2, PRSS3P2, AC004461.4, RPEP4, KCNG3, TRIM58, AIMP1P2, RP11-163G10.2, GAPDHP70, RP11-12M9.3, DADB-110M10.7, XXBAC-BPG32J3.19, AC090286.2, RP11-432M8.5, PPP1R26P5, ATP5PDP2,
RP11-71C5.2, TTC41P, CELA3B, RP11-466F5.4, MTND5P1, DAMA-236L13.19, RPS15AP9, KEL, RP11-6B19.3, RP11-536C10.11, IGF2, PPY, RP11-529A4.12, RHAG, RP11-529G21.3, RPL17P25, RP11-307E17.11, CH17-248H7.3, OR3A1, KRT18P51, AQP8, CTB-47B8.1, GFRA3, OR2W3, IL2,
TMEM196, BPGM, NFE2, OPN5, OR6U2P, GLRA4, RPL23AP56, CT476828.20, PRMT9, TCF21, RP11-451F14.1, TECRP2, FAM166AP5, XK, RP11-315D13.1, CACNG7, TSPY5P, SIGLEC15, KRTAP10-12, MTND6P21, HBQ1, CHRM3, TGM4, LAIR2, PSMA2P3,
AC005522.6, MAGEL2, SPINK1, GATA5, GKN1, PRSS35, DDX39BP2, RP11-404K5.2, BOLA3P3, SCG5, AC002310.13, USP50, TUBG1P, KLF1, RNF186, RP11-483E23.2, DCAF12, MIMS3P, RPL31P52, OR52N1, OR2L8, MARK2P4, CT476828.21, CT476828.5, MTND2P6
